germ cell partition morphology variant WBPhenotype:0001977
Caenorhabditis elegans, WormEnrichr library RNAi Phenotypes WormBase 2018

Set type: genes associated with a phenotype

Genes (93):
- acs-1 (Medium-chain acyl-CoA ligase ACSF2, mitochondrial)
- act-1 (Actin-1)
- act-2 (Actin-2)
- act-3 (Actin-3)
- act-4 (Actin;Actin-4)
- act-5 (Actin)
- ani-2 (Anillin-like protein 2)
- arp-11 (Actin-related protein 10)
- asb-1 (ATP synthase F(0) complex subunit B1, mitochondrial)
- atln-1 (GB1/RHD3-type G domain-containing protein)
- bcas-2 (Pre-mRNA-splicing factor SPF27)
- bud-13 (BUD13 homolog)
- C47G2.3 (Mitochondrial import inner membrane translocase subunit tim-22)
- C49A9.9 (FHA domain-containing protein)
- cdk-1 (Cyclin-dependent kinase 1)
- copb-2 (putative coatomer subunit beta')
- copd-1 (putative coatomer subunit delta)
- csn-6 (COP9 signalosome complex subunit 6)
- cyk-4 (Rac GTPase-activating protein 1)
- cyk-7 (Cytokinesis defective protein 7)
- dhc-1 (Dynein heavy chain, cytoplasmic)
- dut-1 (dUTP diphosphatase)
- dvc-1 (DNA-dependent metalloprotease dvc-1)
- dyn-1 (Dynamin)
- E02H9.3 (Peptidase M23)
- ect-2 (Protein ECT2)
- eef-2 (Elongation factor 2)
- egg-3 (Protein tyrosine phosphatase-like protein egg-3)
- egg-4 (Inactive protein-tyrosine phosphatase egg-4)
- egg-5 (Inactive protein-tyrosine phosphatase egg-5)
- eif-3.D (Eukaryotic translation initiation factor 3 subunit D)
- evl-20 (ADP-ribosylation factor-like protein 2)
- F21D5.7 (Signal recognition particle 54 kDa protein)
- F38A1.8 (SRP54-type proteins GTP-binding domain-containing protein)
- fasn-1 (Fatty acid synthase)
- fbxa-215 (F-box domain-containing protein)
- gna-2 (glucosamine-phosphate N-acetyltransferase)
- hmgs-1 (Hydroxymethylglutaryl-CoA synthase)
- hsp-90 (Heat shock protein 90)
- hst-1 (Heparan sulfate N-sulfotransferase 1)
- ify-1 (Securin-like protein)
- ints-4 (Integrator complex subunit 4/Protein SIEL C-terminal Ig-like domain-containing protein)
- itr-1 (Inositol 1,4,5-trisphosphate receptor itr-1)
- K10F12.6 (pseudo)
- kars-1 (Lysine--tRNA ligase)
- let-502 (Rho-associated protein kinase let-502)
- let-526 (ARID domain-containing protein)
- let-765 (Protein strawberry notch homolog)
- lin-45 (Raf homolog serine/threonine-protein kinase)
- mdt-17 (Mediator of RNA polymerase II transcription subunit 17)
- mek-2 (Dual specificity mitogen-activated protein kinase kinase mek-2)
- mpk-1 (Mitogen-activated protein kinase mpk-1)
- nmy-2 (Myosin-11)
- noah-2 (PAN domain protein)
- oma-1 (CCCH-type zinc finger protein oma-1)
- osgn-1 (FAD/NAD(P)-binding domain-containing protein;Oxidative stress induced growth inhibitor homolog osgn-1;Pyr_redox_2 domain-containing protein)
- ostb-1 (Dolichyl-diphosphooligosaccharide--protein glycosyltransferase 48 kDa subunit)
- ostd-1 (Dolichyl-diphosphooligosaccharide--protein glycosyltransferase subunit 2)
- pab-1 (Polyadenylate-binding protein)
- pcf-11 (CID domain-containing protein;Polyadenylation and cleavage factor homolog 11)
- perm-1 (Epimerase domain-containing protein)
- pes-8 (Patterned Expression Site)
- prp-19 (Pre-mRNA-processing factor 19)
- prp-38 (Pre-mRNA-splicing factor 38)
- ptc-1 (Protein patched homolog 1;SSD domain-containing protein)
- ptc-2 (pseudo)
- rab-11.1 (Ras-related protein rab-11.1)
- rab-11.2 (Ras-related protein Rab-25)
- rho-1 (Ras-like GTP-binding protein rhoA)
- rog-1 (IRS-type PTB domain-containing protein)
- rpb-11 (putative DNA-directed RNA polymerase II subunit RPB11)
- rpc-2 (DNA-directed RNA polymerase subunit beta)
- rpsa-1 (Small ribosomal subunit protein uS2)
- sec-16A.1 (Protein transport protein sec-16A.1)
- sec-23 (Protein transport protein SEC23)
- sna-3 (NADAR domain-containing protein)
- snap-29 (Soluble NSF attachment protein 29)
- spcs-3 (Signal peptidase complex subunit 3)
- srpa-68 (Signal recognition particle subunit SRP68)
- syf-1 (Pre-mRNA-splicing factor SYF1)
- T02H6.3 (BgtE-)
- T11G6.5 (DBH-like monooxygenase protein 1;SET domain-containing protein)
- T26G10.1 (Putative ATP-dependent RNA helicase T26G10.1)
- tads-1 (Replication termination factor 2)
- tat-5 (Phospholipid-transporting ATPase;putative phospholipid-transporting ATPase tat-5)
- tba-1 (Tubulin alpha chain)
- tba-2 (Tubulin alpha-2 chain)
- tba-4 (Tubulin alpha chain)
- tkr-3 (G-protein coupled receptors family 1 profile domain-containing protein)
- uaf-2 (RNA-binding protein;Splicing factor U2AF 35 kDa subunit)
- unc-45 (UNC-45/Cro1/She4 central domain-containing protein)
- Y32G9B.1 (DUF148 domain-containing protein;Ntox28 domain-containing protein;STI1 domain-containing protein)
- Y54H5A.2 (Protein HGH1 homolog)
